Organism: Homo sapiens
Source: Enrichr library PFOCR Pathways 2023
Set type: genes read from a pathway figure of a published paper
Resource: https://pfocr.wikipathways.org/

Genes (9):
ACE, ACE2, AR, IL6, IL6R, PDGFB, SARS1, SI, TMPRSS2

Gene list: PMC7826004 F3
Study: PMC7826004
